ventral spinal cord interneuron fate commitment
Bos taurus, Gene Ontology annotations

The process in which the developmental fate of a cell becomes restricted such that it will develop into a ventral spinal cord interneuron. Ventral spinal cord interneurons are cells located in the ventral portion of the spinal cord that transmit signals between sensory and motor neurons and are required for reflexive responses.

Identifier: GO:0060579
Parent terms: is a neuron fate commitment; is a cell fate commitment involved in pattern specification; part of spinal cord dorsal/ventral patterning; part of ventral spinal cord interneuron differentiation
Aspect: biological process
Evidence codes: IEA electronic annotation

Genes annotated directly (1):
- ASCL1 (achaete-scute family bHLH transcription factor 1): involved in, IEA
